malignant astrocytoma
Xenopus laevis, Alliance of Genome Resources disease annotations

A malignant glioma that is has material basis in astrocyte cells, a type of star-shaped glial cell, located in the brain and spinal cord.

Identifier: DOID:3069
Synonyms: astrocytic glioma; astrocytic gliomas; astrocytic tumor; astrocytoma; astrocytoma, no ICD-O subtype; astrocytomas
Parent terms: is a high grade glioma; is a cerebrum cancer
Child terms with annotated genes: glioblastoma (100); anaplastic astrocytoma (2); childhood astrocytic tumor (1); pilocytic astrocytoma (2); fibrillary astrocytoma (2); astroblastoma (76)
Evidence codes: IEA electronic annotation

Associated genes (43):
- adgrb1.L (adhesion G protein-coupled receptor B1 L homeolog): marker via orthology, IEA based on ADGRB1 (Hsa)
- adgrb1.S (adhesion G protein-coupled receptor B1 S homeolog): marker via orthology, IEA based on ADGRB1 (Hsa)
- akt1.L (AKT serine/threonine kinase 1 L homeolog): marker via orthology, IEA based on AKT1 (Hsa)
- akt1.S (AKT serine/threonine kinase 1 S homeolog): marker via orthology, IEA based on AKT1 (Hsa)
- akt2.L (v-akt murine thymoma viral oncogene homolog 2 L homeolog): marker via orthology, IEA based on AKT2 (Hsa)
- akt2.S (v-akt murine thymoma viral oncogene homolog 2 S homeolog): marker via orthology, IEA based on AKT2 (Hsa)
- anxa1.2.L (annexin A1 gene 2 L homeolog): marker via orthology, IEA based on ANXA1 (Hsa)
- anxa1.2.S (annexin A1 gene 2 S homeolog): marker via orthology, IEA based on ANXA1 (Hsa)
- anxa1.3.L (annexin A1 gene 3 L homeolog): marker via orthology, IEA based on ANXA1 (Hsa)
- anxa1.3.S (annexin A1 gene 3 S homeolog): marker via orthology, IEA based on ANXA1 (Hsa)
- anxa1.L (annexin A1 gene 1 L homeolog): marker via orthology, IEA based on ANXA1 (Hsa)
- anxa1.S (annexin A1 gene 1 S homeolog): marker via orthology, IEA based on ANXA1 (Hsa)
- atrx.L (ATRX chromatin remodeler L homeolog): marker via orthology, IEA based on ATRX (Hsa)
- atrx.S (ATRX chromatin remodeler S homeolog): marker via orthology, IEA based on ATRX (Hsa)
- braf.L (B-Raf proto-oncogene, serine/threonine kinase L homeolog): implicated via orthology, IEA based on BRAF (Hsa)
- braf.S (B-Raf proto-oncogene, serine/threonine kinase S homeolog): implicated via orthology, IEA based on BRAF (Hsa)
- brd7.L (bromodomain containing 7 L homeolog): marker via orthology, IEA based on BRD7 (Hsa)
- cadm2.L (cell adhesion molecule 2 L homeolog): implicated via orthology, IEA based on CADM2 (Hsa)
- cadm2.S (cell adhesion molecule 2 S homeolog): implicated via orthology, IEA based on CADM2 (Hsa)
- camk2g.L (calcium/calmodulin dependent protein kinase (CaM kinase) II gamma L homeolog): marker via orthology, IEA based on CAMK2G (Hsa)
- camk2g.S (calcium/calmodulin dependent protein kinase (CaM kinase) II gamma S homeolog): marker via orthology, IEA based on CAMK2G (Hsa)
- ccnd1.L (cyclin D1 L homeolog): marker via orthology, IEA based on CCND1 (Hsa)
- ccnd1.S (cyclin D1 S homeolog): marker via orthology, IEA based on CCND1 (Hsa)
- dok2.L (docking protein 2 L homeolog): marker via orthology, IEA based on DOK2 (Hsa)
- dok2.S (docking protein 2 S homeolog): marker via orthology, IEA based on DOK2 (Hsa)
- fubp1.L (far upstream element binding protein 1 L homeolog): marker via orthology, IEA based on FUBP1 (Hsa)
- fubp1.S (far upstream element binding protein 1 S homeolog): marker via orthology, IEA based on FUBP1 (Hsa)
- gstm1.S (glutathione S-transferase mu 1 S homeolog): implicated via orthology, IEA based on GSTM1 (Hsa)
- gstp1.L (glutathione S-transferase pi 1 L homeolog): implicated via orthology, IEA based on GSTP1 (Hsa)
- il16.L (interleukin 16 L homeolog): marker via orthology, IEA based on IL16 (Hsa)
- il16.S (interleukin 16 S homeolog): marker via orthology, IEA based on IL16 (Hsa)
- krasl.L (KRAS proto-oncogene, GTPase like L homeolog): implicated via orthology, IEA based on KRAS (Hsa)
- krasl.S (KRAS proto-oncogene, GTPase like S homeolog): implicated via orthology, IEA based on KRAS (Hsa)
- mmp1.L (matrix metallopeptidase 1 L homeolog): implicated via orthology, IEA based on MMP1 (Hsa)
- mmp1.S (matrix metallopeptidase 1 S homeolog): implicated via orthology, IEA based on MMP1 (Hsa)
- mre11.L (MRE11 homolog, double strand break repair nuclease L homeolog): marker via orthology, IEA based on MRE11 (Hsa)
- nedd8.L (neural precursor cell expressed, developmentally down-regulated 8 L homeolog): marker via orthology, IEA based on NEDD8 (Hsa)
- nedd8.S (neural precursor cell expressed, developmentally down-regulated 8 S homeolog): marker via orthology, IEA based on NEDD8 (Hsa)
- nf1.L (neurofibromin 1 L homeolog): marker via orthology, IEA based on NF1 (Hsa)
- nf1.S (neurofibromin 1 S homeolog): marker via orthology, IEA based on NF1 (Hsa)
- pcmt1.L (protein-L-isoaspartate (D-aspartate) O-methyltransferase L homeolog): marker via orthology, IEA based on PCMT1 (Hsa)
- slc7a5.L (solute carrier family 7 member 5 L homeolog): marker via orthology, IEA based on SLC7A5 (Hsa)
- slc7a5.S (solute carrier family 7 member 5 S homeolog): marker via orthology, IEA based on SLC7A5 (Hsa)

Further genes annotated to more specific terms (160):
pdgfrb.S, gstt1.L, ncam1.S, brca2.L, kif1b.L, tp53.L, l1cam.S, ctsb.L, tsc2.L, chaf1b.L, xrcc1.S, nras.L, serpinf1.L, phox2b.S, cbx7.L, tnc.S, ctnnb1.L, tp73.S, eef2.L, hif1a.L, aspm.L, kdr.L, ndrg4.S, snrpe.L, rpl35a.L,
cdk4.S, mmp2.S, kdm4b.L, mapk1.S, pik3r1.L, alox5ap.L, lrrc32.S, cbx7.S, mdm2.L, sncg.S, lztr1.L, arid1b.S, pik3r1.S, ptch2.L, becn1.L, rpl35a.S, mycn.L, rb1.S, adgrl4.L, nfkbia.S, alox5ap.S, cdk6.L, arrb2.S, tp73.L, pdgfra.S,
adgrl4.S, rpl5.L, cbx6.L, mmp7.L, nodal.S, chaf1a.S, mmp9.2.S, ntrk1.L, mmp9.S, lztr1.S, e2f1.S, alk.L, hif1a.S, fas.S, xrcc1.L, ptn.L, pik3cb.S, nodal.L, nfkbia.L, lrrc32.2.L, alkal1.L, nsd1.S, kdm1b.L, ptprb.S, cpe.S,
arrb2.L, tnc.L, cbx8.S, rtel1.L, kdm4c.S, pecam1.S, enpp1.L, ncam1.L, rpl5.S, kcnc2.S, e2f1.L, alkal1.S, pdgfra.L, chaf1a.L, sufu.S, apc.L, mmp7.S, igf1r.S, pecam1.L, mtfp1.L, kdr.S, mapk1.L, idh1.S, arid1b.L, cbx6.S,
fabp7.L, lrrc32.L, cdk6.S, hras.L, tp53.S, ptgs2.S, arid1a.S, mtr.L, cpe.L, mgmt.S, egf.L, igf1r.L, alkal2.L, mycn.S, pik3cb.L, ezh2.L, idh1.L, pdgfb.S, apc.S, scnn1a.S, alkal2.S, arid1a.L, sufu.L, ptch2.S, alk.S,
stat3.L, nsd1.L, heatr1.S, nkain2.L, ntrk1.S, phox2b.L, cbx8.L, actr3.S, ptgs2.L, ndrg4.L, ptprb.L, sncg.L, tsc2.S, eef2.S, actr3.L, kdm4c.L, fxn.L, ptn.S, ctnnb1.S, kcnc2.L, ctsb.S, mdm2.S, eef2.2.S, pdgfb.L, mgmt.L,
map1lc3a.S, ptgs1.S, ctsh.L, kif1b.S, snrpe.S, ezh2.S, scnn1a.L, map1lc3a.L, elp1.S, mmp9.2.L
